Telomerase reverse transcriptase (TERT)
Therapeutic Target Database, clinical trial target

Gene: TERT
Synonyms: Telomerase-associated protein 2; Telomerase catalytic subunit; TRT; TP2; TCS1; HEST2; EST2
Class: Kinase
EC number: EC 2.7.7.49
Function: Telomerase is a ribonucleoprotein enzyme essential for the replication of chromosome termini in most eukaryotes. Active in progenitor and cancer cells. Inactive, or very low activity, in normal somatic cells. Catalytic component of the teleromerase holoenzyme complex whose main activity is the elongation of telomeres by acting as a reverse transcriptase that adds simple sequence repeats to chromosome ends by copying a template sequence within the RNA component of the enzyme. Catalyzes the RNA-dependent extension of 3'-chromosomal termini with the 6-nucleotide telomeric repeat unit, 5'-TTAGGG-3'. The catalytic cycle involves primer binding, primer extension and release of product once the template boundary has been reached or nascent product translocation followed by further extension. More active on substrates containing 2 or 3 telomeric repeats. Telomerase activity is regulated by a number of factors including telomerase complex-associated proteins, chaperones and polypeptide modifiers. Modulates Wnt signaling. Plays important roles in aging and antiapoptosis.

Drugs by highest clinical status
Phase 4: Berberine (inhibitor)
Phase 3: GV1001
Phase 2/3: Imetelstat (inhibitor); VM1500A
Phase 2: Dendritic cell vaccine; GRNVAC1; Vx-001; CB-10-01
Phase 1/2: Epithalon (modulator); OBP-301 (inhibitor)
Phase 1: KML-001 (inhibitor); GRN163 (inhibitor); TeloB-Vax (modulator); DC/I540/KLH vaccine; AAV-hTERT; AAV-hTERT
Investigative: Telomestatin (inhibitor); TMPyP4 (inhibitor); 2,3,7-trichloro-5-nitroquinoxaline (TNQX) (inhibitor); PPA (inhibitor)
